# PMC4002480-pone.0095987.s003.xlsx-Nuclear ERE-Independe E2 Genes-Down Regulated With Estrogen

Organism: Homo sapiens
Source: Enrichr library Rummagene signatures
Set type: gene sets mined from supplementary tables of open-access papers
Resource: https://rummagene.com/

Labelled down (1056):
RPAP1, EPC2, RBMX, NRG1, SLC43A3, MIA2, ZBTB22, CNTROB, HPS6, KDM3A, PRR12, CC2D1B, IQCC, RCN3, RIOK2, RSBN1L, FASTKD4, NAB1, RABGGTA, CCDC9, MBIP, ALG12, IRF2BP1, TOMM40, CCDC8,
DACT1, ATF6B, TFAP2A, POLG, MTG1, LMO4, FHIP1B, PABPC1L, PDCD7, MLX, KLHL28, RELB, LPAR6, CDAN1, PHF23, F2RL2, TBC1D25, ZNF324B, NRBF2, EEF1D, ZSCAN26, UBXN1, EFEMP2, RAP2B, ZNF512B,
TIMM17B, SLC4A3, TBPL1, CUTA, PHLPP1, KBTBD2, ZNF136, PPP1R12C, RPRD2, RRP8, KBTBD8, AKAP17A, ZNF582, ARMCX1, GADD45GIP1, MMP19, POMGNT2, FADD, ZNF18, EPN1, CNRIP1, INCENP, MRM1, RBM15B, FGF5,
TRAF2, DDX59, SMURF1, PHF1, ZC3H10, TMEM200A, NRM, ZNF735, CHST14, INAFM1, FBXO11, KBTBD7, SETD1A, RFX1, MYO19, MC4R, POFUT4, LAYN, CHIC2, FERMT2, SOX4, CDKN1A, TTI2, FAM53C, ANKRD52,
ZNF284, CDKN2B, ZNF184, TLNRD1, GPN2, RNH1, SLC2A14, FAM111A, MEX3B, DIPK2A, LRIF1, HEMK2, KITLG, ZNF112, KRTAP1-4, MEN1, PFAS, ZDBF2, PPIL2, DNAJB12, JOSD2, ZKSCAN7, SLC67A2, ACOT7, CD274,
SPRED3, CLDN1, SESN2, SLC19A1, TBC1D17, DUSP4, PPP1R15A, CYTH2, GNE, RPS6KA4, CREBZF, SHARPIN, ZYX, WDR81, ARMCX5, SSTR1, MON1B, TRIM27, DLG4, TCF25, TCP11L1, GRPR, SUOX, PIN1, STK17B,
FICD, SACK1H, ASXL1, RNF123, TUBG1, SARS2, SOCS2, ECSIT, FILIP1L, UBA7, ZNF160, ZNF687, PELI3, MRPL41, CHD4, CCDC71L, PRX, TBX18, LARP6, AP2A2, PLAUR, ZNF646, SLC38A2, FAM76A, FIGN,
ZNF732, ZDHHC12, JAG1, HTRA2, ZBTB17, MOGS, ZNF280B, QTRT1, ANKS3, KCNJ8, PARP8, RPL8, HDAC9, CITED2, CIAO3, OSGIN2, ZNF821, SLC35G2, FAM110B, MBLAC2, ID1, GTF2H4, FAM117A, TBCC, ZFTA,
ING1, SLC35A2, KDM6B, SH2B1, MFHAS1, EMP3, PEX5, TNFSF9, THOC5, RGS4, MAZ, NFKBIZ, ELOVL1, NDST2, G6PC3, CAD, ZNF718, CTAGE8, TM4SF1, VAC14, KLF6, ARSJ, STIM2, ADRA2A, IRS1,
PIGQ, NAP1L3, FOXN2, ATP13A1, USP19, TRIM39, PHETA2, SOCS6, DEDD2, IL1B, MIIP, PHLDA1, COL5A1, ABCC10, STX3, TAF6, DDX28, TIGD5, FZR1, ARMCX2, XPC, MIER2, PABPC4L, ATXN2, PWP2,
PANK1, MED17, CWC22, CDC42EP2, ZBTB34, TSC22D1, CCN2, SESN1, COL5A3, NR1H2, NAT14, PGBD2, DNAJB9, MIMS1, CABYR, TLN1, RRP12, MED12L, MED12, ZNF506, TRAM1L1, HAS2, ZFHX4, SMAP2, VASP,
ZSWIM4, POGZ, BCS1L, TGFB1I1, SIM1, ADAMTS10, TOR2A, TMEM41A, CC2D1A, PYGO2, PCGF2, PGLS, TAF1A, ZNF716, PRAG1, PIK3CG, CTAGE15, DAPK3, AHR, WDR24, PLCXD2, ZMYM3, GHDC, PALB2, NOP53,
RSRC2, ZNF335, TRAPPC14, PELP1, KTI12, GNAS, TRIB2, ZNF182, CXXC1, N4BP1, ZNF322, ZC3H4, PRR15, MZF1, ZBTB18, NAA60, CALCOCO1, NCAPH2, RGMB, AGTR1, RND3, ZNF679, RELA, HECA, ZBTB12,
LTBP4, KAT5, RECQL4, CCDC120, PLEKHM1, CCN1, FARSA, RHOG, FAM76B, TARBP2, CENPO, TFE3, CCL2, FZD4, NR2C2AP, ALS2, MAD1L1, CMTR2, DCLRE1B, ZNF365, SLC25A10, VARS1, DNAJB4, CCS, FANCM,
SNUPN, PTPRC, SAMD1, IGFBP3, FASTK, DSE, MBD3, ZNF221, CTAGE1, NAGK, ABL2, FST, MEPCE, CLK2, LIN54, SMARCB1, BYSL, MAST2, UCP2, PTPN23, HEATR6, BET1L, HMGCS1, PICK1, PCDHGB5,
PCDH18, TMEM134, DYRK1B, ZNF205, HSPA1A, CHID1, E2F8, ZFX, ADNP2, IPMK, FBXO30, EDN1, DDX39A, IL15, SIRT6, OSBPL5, CCDC106, SFI1, WWP2, LRRC8C, TUBG2, SAV1, TXNIP, RHBDD2, PGBD1,
RHBDD3, TAOK2, MCM9, HGS, MEX3C, AKIRIN1, ZNF260, FKBP2, HCFC1, BRPF3, ZNF513, MALT1, SMAD1, DTX2, POLD1, MYO1C, NLRC5, NFYA, ZNF561, RUSF1, ZSWIM8, FRS2, RNF182, CIC, GBP2,
SYDE2, NR2F1, VEGFC, GRAMD2B, MUS81, PDE4B, CHD1, ARPC4, CAVIN3, CBLB, DHX34, NT5C, TRIM38, PLK2, ARID5B, TAF6L, LRATD2, BBC3, ZNF665, DHRS2, JMJD4, TMEM214, LURAP1L, CSNK1G2, RNF145,
ATF5, STK36, ZXDB, NRSN2, RNF146, CDR2, IFIT2, CTAGE6, SNX16, ZNF707, MOK, ZBTB45, TMEM101, LYSMD3, PPRC1, ZNF722, USP43, SPNS1, APLP1, TLR4, WDR89, GALK1, ERBB3, ZNF668, ZNF219,
RAB9A, RSBN1, MCPH1, ZBTB39, PRR14L, VKORC1, SCAMP2, GNAI1, NRDE2, LRRC4C, THAP1, ZNF654, FANCF, TUBGCP2, SP4, ACBD4, GLYCTK, SAMTOR, NCDN, ZNF438, DUS3L, PPP2R5B, CPEB2, SLC2A3, ELOVL4,
ZNF445, UBE2M, NPAT, ARHGEF1, CHAMP1, ZNF689, TNFAIP8, ARF1, NECTIN4, SCAF1, B4GALT2, ARL5B, SGSM2, MYLIP, DUSP16, EREG, ZNF641, RNF144B, DDIT3, DDRGK1, SLC52A2, YJU2B, MUL1, MAP3K12, USP42,
RNF111, BAZ2A, TMEM177, YIF1A, IFNE, VPS37C, CDK16, CDKN2A, FNIP2, TGFB1, RCL1, EGR1, QSOX1, TBC1D22B, MSANTD4, ENAM, COL6A2, ZNF189, ADAMTS6, COPE, SYNC, ZBTB41, GTPBP2, CRAT, ZIC1,
PIP4P2, CTC1, PAPOLG, RIPK2, ZNF90, ZNF574, LRP1, GAS1, P2RX4, DAGLB, TLE4, YDJC, SHISA3, FRMD6, RNF122, CEP164, PIK3R1, FGF20, ACSF3, HSF2, CYC1, SLC3A2, SERPINB8, COQ4, FGF2,
NLRP10, ADAMTS5, TYSND1, NOCT, RAD23A, BHLHE22, ATP5F1D, MED16, PLPP6, GTPBP6, RBM10, OBSL1, RECQL5, U2AF2, APEX2, ZNF852, AFTPH, KLC2, TRO, ZNF490, ZNF708, AKAP17BP, CDK10, CXCL3, HIVEP1,
DEPDC7, DHX30, RELL2, DDIT4L, SRCAP, RASSF9, TEX264, DSEL, STAT2, GRIN2D, NME1-NME2, TXNRD2, DBNL, ABHD10, AKR1A1, NLK, SLITRK5, APBA3, ZNF347, GORAB, GTF2E1, DCBLD1, GLMP, TAGLN, SLC38A10,
TNFSF4, BACH1, ZNF562, RCAN1, MAP3K1, SGSM3, SLC52A1, BRD10, UBXN11, ZNF274, REST, ZNFX1, ACVR2A, MIS12, KLHL15, FBXO46, TMEM70, CCDC22, GIPC1, ROBO3, ANKRD50, IFNGR2, GCNT1, MTX1, FBXL12,
INHBA, TMEM39B, P3H3, DRG2, NADK, LIX1L, ELAC2, ZFP82, TBC1D10B, ITPA, MBOAT7, LEMD3, ATF3, UBE2C, EXO5, INO80E, PURG, HEY1, ASPSCR1, MTMR11, TOPORS, NPAS1, ZBTB3, CEP295, MVD,
B3GALT2, ING3, DYRK2, TLCD5, LCA5, RAB11B, ZNF202, CCNG2, KRTAP1-5, CDC37L1, SZT2, ZNF784, POLR3H, CNPY3, SERTAD4, ECH1, ZNF726, LDLR, GAA, P4HB, DKK1, POLL, PIGT, ZFYVE27, ZNF583,
RAB30, GPR85, C2CD2L, SERTAD1, CIAO2B, ZNF117, BAMBI, TET2, TRIM41, ZFP64, IFRD1, STARD4, KIFC3, ADPRS, ACVR1B, IKZF2, PUF60, KRTAP1-1, AMIGO2, SLC35A4, TSLP, GPAA1, PTGS2, SALL2, HNRNPDL,
CNOT3, INSIG1, REXO1, ANKRD34A, LRIG3, WDR62, PIGO, MAB21L2, SERTAD3, UTP25, ISOC2, FZD8, CCNL1, OTUD1, DPP3, GBP1, FOXG1, SCYL3, TSPYL2, SRA1, AP2A1, NR2F2, LHX9, NABP1, PAGR1,
CYREN, ZNF142, RANBP3, NIT1, TWIST1, GPR176, ZNF773, FOS, EMC10, SPINDOC, ZNF579, SH3RF1, RNF41, AP1G2, CYBC1, NME2, BMP4, ZFPL1, ATXN7, FMN2, DIO2, KAT7, TMEM47, TMEM217, HINFP,
KIFC1, TEP1, HROB, TTLL4, COASY, LAMTOR2, PITX2, HERPUD1, MAPK12, IL18, NFKB1, APBB3, YPEL4, WRAP53, DDX3X, USP21, CXCL1, SLX4, CADM4, CYB561A3, FZD1, PEX12, DMWD, OCLN, POLR1H,
ID4, AP5Z1, ITPRID2, FBXO5, AREG, H1-2, ZNF324, AIP, BCL7B, SLC38A7, S1PR1, AEBP2, H2AC4, ZBTB14, TMEM217B, FBXL14, B3GALT6, SNAPC1, NPRL3, CERCAM, CCDC112, AURKB, PIAS4, RTKN, GPANK1,
SIGMAR1, MCRS1, MGRN1, CHPF2, PTPN21, ACTR1B, PTBP1, JRKL, GLCCI1, ZNF281, PBX2, PIP4P1, PDE4DIP, GBP3, ZNF865, RNF26, ARL4A, TSC22D2, MSC, PATZ1, SHOC2, ZBTB11, ZFYVE19, TMEM222, TMCC2,
NAGLU, PTOV1, ZNF217, CHMP6, ZNF266, NOB1, SLC12A4, ABHD16B, CXCL2, LSM14B, SHKBP1, IKBKE, STRN4, MVP, INTS5, TMCO6, TRIR, GRK6, DUS1L, GDF15, MPP3, ZNF526, GCSAM, RPL13, GALE,
DLC1, COL6A1, NUDT22, GGT7, MUTYH, AKT1S1, DOP1A, TEDC1, CLIP3, ARHGAP29, TRNP1, KLF5, SLC39A1, EIF3G, CPT2, FLRT2, E2F7, BBS12, MAMSTR, SERPINB2, CYB561D1, ZNF728, PEX16, SF3A2, TXNRD1,
E2F3, MCL1, ESR1, BDNF, SLC37A4, RARG, ATXN7L2, PABIR1, NECTIN3, CEBPD, FBXL5, RNF25, ZNF880, ZNF566, DAB2, ZNF384, TSPAN4, AKIP1, DVL2, WDR47, RESF1, TAF10, KRTAP1-3, PCDH9, CTTNBP2NL,
CENPC, EXO1, ERF, TAB1, CNN1, CEP152, ALDOA, APRT, USF3, AP5S1, TENT5A, PTGER4, TUT1, ETAA1, PTX3, YJU2, RABEP2, CLDN12, YIPF2, RHOBTB1, WDCP, PPP1R35, PRDM8, ZFHX2, ANKRD37,
ASL, DENND4B, VCAM1, ZNF691, NOG, ADAMTS1, PNRC1, VMP1, SPACA6, ARMC6, XRCC1, POLR3D, GTF2B, AGRN, LRCH4, DCLK1, DCAF15, LIG4, BTG1, LCMT2, FXR2, DRAM1, PYCR2, AMACR, TICRR,
BCAP31, ZNF486, TRAPPC5, TP53INP1, ARRDC4, BATF3, LYPD1, TRIM45, RGS2, RUNX1, WNK4, MAN2B1, SC5D, NFE2L2, PTHLH, MIER1, INTS6, ZNF419, LPIN2, REL, MRPL53, PCDHGA9, CUL7, AARS2, ZNF595,
PHF13, CCDC71, NFXL1, NME2P1, HECTD3, GBP5, GSK3A, BAG2, HMGCR, STARD13, CCDC117, NFATC4, MKX, CSTF1, SMIM29, MOSPD2, PDE4D, ZNF236, CTAGE4, MEGF8, TOR3A, JUN, ZDHHC16, ABHD11, GADD45A,
LZTR1, DDX31, IL7R, MAP1S, THSD1, TGFB2, HTR1B, GGA1, PLEKHJ1, ERCC2, CPSF1, ZNF45, PRDM4, CTAGE9, BTG2, ABHD17B, NFKBIL1, H2AC8, ZNF791, HSPBP1, PRR22, SLC22A17, FIZ1, AP5B1, ZXDA,
ZNF48, RBM19, CACNB1, TNFRSF11B, TRIB3, GSTZ1

Study: PMC4002480
